Organism: Gallus gallus
Source: Gene Ontology annotations
Aspect: molecular function
Evidence codes: IBA biological aspect of ancestor; IEA electronic annotation

Genes annotated directly (2):
- SEPHS1 (selenophosphate synthetase 1): enables, IEA; IBA
- SEPHS3 (selenophosphate synthetase 3): enables, IEA; IBA

GO term: selenide, water dikinase activity
Catalysis of the reaction: ATP + H2O + hydrogen selenide = AMP + 3 H+ + phosphate + selenophosphorate.
Identifier: GO:0004756
Synonyms: selenophosphate synthase activity
Parent terms: is a kinase activity; is a phosphotransferase activity, paired acceptors
